decreased fetal size
Mus musculus (genes given as human orthologs), Harmonizome dataset MPO Gene-Phenotype Associations

smaller proportions of a fetus compared to littermates (sensu Mus: from E14 through birth) (Mammalian Phenotype Ontology, MP_0004200)

Link: http://www.informatics.jax.org/searches/Phat.cgi?id=MP:0004200
Set type: phenotype
Association: gene-phenotype associations from phenotyping studies of knockout mice
Measurement: association by various assays depending on phenotype

Genes (156):
LIN28A, PHLDA2, RXRA, LSR, MNT, FOS, LARP7, BAZ1B, PDGFA, MIA3, DLG1, MEST, PDS5A, C3, SSR3, LMNB1, MORF4L1, SAFB, DGAT2, PTH1R, ITGB1, E2F4, CDKN1C, GJB5, KITLG,
NXN, LLGL2, STX1A, HIC1, PAK1IP1, ABCA12, FBXW8, MEG3, HLX, HGF, YBX1, JMJD6, STAC3, HSPA5, IGF2R, FGFR2, TNNT3, IGF2, TRPM6, MED31, RB1, CHD2, NIPBL, IGF2BP1, NFIB,
SCRIB, KIT, PSEN1, MYC, PLK2, IHH, DPPA4, BRCA2, ATMIN, DGKD, FOXJ1, SIN3B, TNIP1, NABP2, CARM1, PATZ1, REC8, ELOVL1, GABPA, BIRC6, SUCO, PPARD, SP2, NPRL3, CPAP,
IRS1, E2F3, STAG1, LGR4, EEF2, KAT2A, CREB1, CITED2, DAAM1, MNX1, ERI1, PLAGL1, TRIP11, NOVA1, PTP4A2, CXCR4, FST, KIDINS220, CBFA2T2, EGFR, FGF9, AKT1, MGAT2, ELOVL4, CUL4B,
ANO6, NMNAT2, LAMC1, MET, LAMA5, FLNC, DNM3OS, SKI, ADAM17, GHR, SHH, CITED1, BMPER, ANK1, HELLS, NKX2-1, PON3, CSF2, NSD2, ALKBH1, SUCLA2, TP63, GJB2, SMARCAD1, VANGL2,
SOD2, TERC, MAPK6, MAEA, ATF4, COL27A1, KDM2B, GLG1, NOG, COL2A1, PAX6, FGF10, CADM1, CHAT, TRIM71, LIG4, CAPRIN1, GRB10, BMP7, PKNOX1, DPH1, CSNK1D, LPAR4, MYCN, SSR1,
POLR2A, SENP1, SLC17A6, FRS2, RAF1, ERVFRD-1
